YES1 (YES proto-oncogene 1, Src family tyrosine kinase)
Homo sapiens, KEA3, STRING.bind library

Content: physical partners from STRING

Interacting proteins (202):
RRAS2, NRAS, LRIT3, MAPK1, UNC5C, KIRREL1, SGK3, DLG5, ERBB2, CSNK2A2, YWHAZ, ACTR3B, GRAPL, KIRREL3, RAF1, SHC1, PTPN12, SYK, VCL, CDC42, SRC, SHC2, PTPN21, ZAP70, LCP2,
HSP90AB1, BCAR1, YWHAE, MAGI3, ARRB2, JAK2, CSK, NEDD9, CTLA4, TGFB1I1, CD4, HRAS, LAT, DIAPH3, KRAS, STAT4, FYN, GRID2IP, BDNF, YWHAG, PLCG1, GRIN2B, RHOF, NTN1, EFNB1,
NTF3, PTK2, PAK1, ESR1, GRAP, EPHB4, PATJ, FGR, MAPK8, PTPN11, DIAPH1, ELMO1, NGEF, FN1, CBLB, PLCG2, YWHAQ, MAPK10, SH2D1A, CBLC, EFNB3, STAT5B, MAP2K2, RAC2, CD86,
TRAP1, ERBB4, CBL, EFNB2, VAV1, OCLN, LNX1, GIT2, TJP1, RET, EPHB1, PPP2CB, BTK, KIT, PTPRA, FES, SH2B2, VAV2, BLK, PXN, PTPRS, FGFR3, ARHGEF7, RAP1B, CRKL,
PDGFRB, GRAP2, EPHA7, TJP2, GJA1, STAT1, LRIT1, DIAPH2, PAK2, A1BG-AS1, EPHA4, PIK3R1, ARAF, EPHA5, NEO1, FGFR2, CRK, NCK1, HSP90AA1, MAP2K5, RAC1, ITGAV, PTPRQ, PTK2B, ARRB1,
BLNK, RASA1, PDZD2, EGFR, WAS, FGFR1, STAT3, CD46, GRB2, DCC, GAB4, SHC4, PDGFB, IGDCC3, FLT4, PTPRF, NCK2, BRAF, GRB7, ITK, FER, ITGB3, WASL, MAPK3, PTPRE,
SOS1, PTEN, PTPRD, PIK3CA, MAP2K1, MAPK8IP3, CD80, LYN, PAK3, MAPK11, RAP1A, GRIN3A, SOS2, EFNA5, TIAM1, BIRC6, ARHGAP35, YAP1, EPHB2, ACTR3C, ITGB5, YWHAH, RAC3, STAT5A, VAV3,
INPPL1, ERBB3, CAPN2, PIK3R3, YWHAB, GRIN1, RHOD, EPHA6, MATK, CASK, DOCK1, LCK, ACTR3, PIK3CB, EPHA3, FGFR4, PIK3R2, PPP2CA, GAB2, FLT1, KDR, PALLD, SHC3, SH3GL1, PIK3CD,
HCK, NTF4
